Organism: Mus musculus
Source: Mouse Genome Informatics, Mammalian Phenotype annotations of single-gene genotypes

Genes whose perturbation gives this phenotype (4):
- b2b913Clo: b2b913Clo/b2b913Clo
- Phc1 (polyhomeotic 1): Phc1<tm1Os>/Phc1<tm1Os> PMID:9367423
- Vegfa (vascular endothelial growth factor A): Vegfa<tm1Pec>/Vegfa<tm1Pec> PMID:12539040; Vegfa<tm4Pec>/Vegfa<tm4Pec> PMID:12539040
- Ift27 (intraflagellar transport 27): Ift27<tm1b(EUCOMM)Hmgu>/Ift27<tm1b(EUCOMM)Hmgu> PMID:25446516

Phenotype: pulmonary trunk hypoplasia
decrease in the number of normal cells in normal arrangement in the pulmonary trunk, typically resulting in decreased size
Identifier: MP:0010458
Synonyms: hypoplastic pulmonary trunk
Parent terms: is a abnormal pulmonary trunk morphology
